# ERCC1

Organism: Homo sapiens
Source: Harmonizome dataset Pathway Commons Protein-Protein Interactions
Set type: interacting protein
Association: protein-protein associations from low-throughput or high-throughput protein-protein interaction data
Measurement: association by data aggregation

excision repair cross-complementation group 1. The product of this gene functions in the nucleotide excision repair pathway, and is required for the repair of DNA lesions such as those induced by UV light or formed by electrophilic compounds including cisplatin. The encoded protein forms a heterodimer with the XPF endonuclease (also known as ERCC4), and the heterodimeric endonuclease catalyzes the 5' incision in the process of excising the DNA lesion. The heterodimeric endonuclease is also involved in recombinational DNA repair and in the repair of inter-strand crosslinks. Mutations in this gene result in cerebrooculofacioskeletal syndrome, and polymorphisms that alter expression of this gene may play a role in carcinogenesis. Multiple transcript variants encoding different isoforms have been found for this gene. The last exon of this gene overlaps with the CD3e molecule, epsilon associated protein gene on the opposite strand. [provided by RefSeq, Oct 2009] (NCBI Entrez Gene Database, 2067)

Genes (617):
ABCF1, ABCF3, ACTB, ACTL6A, ACTR1A, ACTR2, ADNP, AFG2A, AHCYL1, AHCYL2, AHNAK, AKAP8, ALB, ANAPC1, ANAPC2, ANAPC7, ANLN, ANXA1, ANXA11, ANXA7, AP1B1, ARCN1, ARFIP1, ARGLU1, ARHGEF1,
ARHGEF2, ARID1A, ASPRV1, ATG3, ATG4B, ATG7, AURKB, BAZ1A, BCAS2, BCLAF1, BID, BRD2, BRD4, BRD7, BRD8, BTAF1, BUB1, BUB1B, BUB3, BZW1, CALM1, CALML3, CALML5, CAND1, CAPG,
CAPZA1, CARD10, CCNB1, CCT2, CCT3, CCT4, CCT5, CCT6A, CCT7, CCT8, CDC16, CDC20, CDC23, CDC27, CDC5L, CDC73, CDK9, CDKN2AIP, CDSN, CHD1L, CHD8, CHEK1, CHERP, CKAP5, CLASP1,
CLINT1, CNOT1, CNOT10, CNOT12, CNOT3, COPA, COPB1, COPB2, COPG1, COPG2, COPS5, CPSF2, CPSF3, CPSF7, CSE1L, CSTF3, CTNNA1, CTNND1, CUL1, CUL4A, CWC15, DCAF1, DCAF10, DCTN2, DDA1,
DDB1, DDX17, DDX19A, DDX19B, DDX20, DDX39A, DDX39B, DDX3X, DDX41, DDX42, DDX47, DDX5, DDX6, DEPDC7, DIAPH1, DIDO1, DMAP1, DNAJA1, DNAJB6, DNM1L, DNM2, DOCK5, DOCK8, DRG1, DSC1,
DSP, DTYMK, DYNC1H1, DYNC1LI1, DYNC1LI2, ECT2, EDC4, EEF1A1, EFTUD2, EHD1, EHD4, EHMT1, EIF2B4, EIF2D, EIF2S3, EIF3B, EIF3G, EIF3I, EIF4A1, EIF4A2, EIF4A3, EIF4G2, EIF5B, ELAVL1, ELF2,
ELP1, EME1, ENAH, EPB41L3, EPPK1, EPS8L2, ERAL1, ERCC4, ERCC6L, ETF1, ETV6, EWSR1, EXOC2, EXOC4, EXOC5, EXOC7, EXOSC10, F7, FABP5, FAF1, FANCD2, FANCG, FANCI, FASN, FEN1,
FERMT1, FHOD1, FKBP10, FLG, FUS, GABARAP, GAPDH, GATAD2A, GCN1, GEMIN4, GEMIN6, GID8, GMPS, GNAS, GNB3, GOLGB1, GPS2, GSDME, GTF2H1, GTF2I, GTF3C2, GTF3C5, GTPBP1, GULP1, HAUS7,
HBS1L, HDAC1, HDAC2, HDLBP, HELLS, HIC2, HIP1R, HIRA, HLTF, HNRNPA2B1, HNRNPC, HNRNPF, HNRNPH1, HNRNPK, HNRNPM, HNRNPU, HP, HSP90AA1, HSP90AB1, HSP90B1, HSPA12A, HSPA5, HSPA6, HSPA8, HSPB1,
HSPD1, HUWE1, IGHA1, IGHM, IGKV1-5, IGLC1, ILF2, INTS1, INTS3, INTS6, INTS8, IPO5, IPO7, IPO9, IQGAP1, ITPK1, KANSL1, KDM1A, KEAP1, KHDRBS1, KIF11, KIF21A, KIF2C, KIF4A, KNL1,
KPNA1, KPNA2, KPNA3, KPNA4, KPNB1, KRT3, KRT4, KRT84, LAS1L, LENG9, LIMS1, LMNA, LMO7, LRRC1, LRRC40, LRWD1, MACF1, MAD1L1, MAGED1, MAGEE2, MAP2K4, MAP2K7, MAP7, MARK2, MATR3,
MDN1, MED12, MED12L, MED16, MED4, MELK, MKLN1, MPP2, MRE11, MSH2, MSH3, MSH6, MTA2, MTA3, MTREX, MUS81, MVP, MYBBP1A, MYH11, MYH9, MYO15B, MYO1C, NACC1, NAT10, NBN,
NCAPD2, NCAPD3, NCAPH, NCOR1, NDC80, NELFB, NF1, NFKB2, NIBAN2, NIPBL, NONO, NOP53, NPM1, NRG1, NSF, NSUN5, NUDC, NUDT21, NUF2, NUP107, NUP153, NUP155, NUP188, NUP50, NUP93,
ORC2, ORC3, OXSR1, PAGR1, PAK4, PARP1, PARVA, PARVB, PCBP1, PCBP2, PCNT, PDLIM7, PELO, PFKM, PFKP, PGAM5, PHGDH, PICALM, PKN2, PLEC, PLK1, PLRG1, PNMA2, PNN, POLD1,
POLR1C, POLR2A, POLR2B, POLR2C, POLR2D, POLR2E, POLR2F, POLR2G, POLR2H, POLR2I, POLR2J, POLR2K, POLR2L, POLR3D, POLR3E, PPFIA1, PPM1D, PPP1CA, PPP2R1A, PPP2R3A, PRCC, PRKCI, PRKDC, PRP4K, PRPF19,
PRPF3, PRPF6, PRPF8, PSMA1, PSMA2, PSMA3, PSMA4, PSMA5, PSMA6, PSMA7, PSMB1, PSMB2, PSMB3, PSMB4, PSMB5, PSMC1, PSMC2, PSMC3, PSMC4, PSMC5, PSMC6, PSMD1, PSMD11, PSMD12, PSMD13,
PSMD2, PSMD3, PSMD6, PSME3, PSTPIP2, PTBP1, PTBP2, PTBP3, PUM1, RACGAP1, RAD18, RAD50, RAD52, RALY, RAN, RANBP2, RANBP9, RANGAP1, RAVER1, RBBP4, RBBP5, RBBP7, RBM17, RBM39, RBM4,
RBM45, RBM7, RBMX, RCOR1, RFC2, RFC3, RFC4, RFC5, RFX1, RFX5, RIF1, RNF130, RNF17, RNF32-DT, ROCK2, RPL13, RPL22, RPL24, RPL31, RPLP0, RPS13, RPS6KA4, RPS6KB2, RTCB, RUVBL1,
RUVBL2, RXRB, S100A8, SART1, SCAF8, SCRIB, SCYL2, SEC23A, SEC24C, SEH1L, SENP3, SEPTIN9, SERPINA1, SERPINB4, SERPINB5, SETX, SF3A1, SF3A2, SF3A3, SF3B1, SF3B2, SF3B3, SFI1, SFPQ, SHC1,
SHROOM3, SIN3A, SLC25A13, SLIRP, SLX1B, SLX4, SLX4IP, SMARCA5, SMARCAD1, SMARCB1, SMARCC1, SMARCC2, SMARCD1, SMARCE1, SMC1A, SMC2, SMC3, SMC4, SMCHD1, SMN2, SNAPC4, SNRNP200, SNRNP40, SNRNP70, SNRPA,
SNRPA1, SNRPD1, SNRPD3, SNRPE, SNW1, SNX12, SNX2, SPEN, SPTAN1, SPTBN1, SQSTM1, SREK1, SRP54, SRP68, SRP72, SRRM1, SRSF1, SRSF4, SRSF7, SSUH2, STAB1, STAG2, STAT3, STK24, STRAP,
SUGT1, SUMO1, SUPT16H, SYMPK, TAF10, TAF12, TAF15, TAF5L, TAF6, TAF7, TANC2, TARDBP, TBL1XR1, TBP, TCP1, TERF2, TERF2IP, TEX10, TF, TGM3, THAP1, THRAP3, TIAL1, TIMM17B, TIMM44,
TLN1, TLN2, TMOD3, TMPO, TNFAIP2, TNPO1, TPR, TPX2, TRAP1, TRIM21, TRIM28, TRIP13, TRMT1L, TRRAP, TRUB1, TSG101, TSPYL1, TUBA1C, TUBA4A, TUBB, TUBB4B, TUBG1, TUBGCP2, TUBGCP3, TUBGCP4,
TWF1, U2AF1, U2AF2, U2SURP, UBA5, UBC, UBE2M, UBE2N, UBE2O, UBE2S, UBL4A, UBL7, UBN1, UBR5, UCHL5, UMPS, UNC45A, UPF1, UPF2, UQCRC2, USO1, USP10, USP24, USP39, VIM,
VPS33A, VPS33B, VPS36, VPS51, WDR18, WDR33, WRNIP1, XPA, XPO5, XRN2, YEATS4, YLPM1, YWHAE, ZBTB7C, ZC3HC1, ZNF638, ZYX

Link: http://www.ncbi.nlm.nih.gov/gene/2067
